Set: regulation of interleukin-6 production
Species: Homo sapiens
Database: Harmonizome dataset GO Biological Process Annotations 2015
Description: Any process that modulates the frequency, rate, or extent of interleukin-6 production. (Gene Ontology, GO_0032675)
Link: http://amigo.geneontology.org/amigo/term/GO:0032675
Set type: biological process

Genes (86):
- ADCYAP1 (adenylate cyclase activating polypeptide 1)
- ADORA2B (adenosine A2b receptor)
- AFAP1L2 (actin filament associated protein 1 like 2)
- AKIRIN2 (akirin 2)
- ARHGEF2 (Rho/Rac guanine nucleotide exchange factor 2)
- ARRB1 (arrestin beta 1)
- ARRB2 (arrestin beta 2)
- BANK1 (B cell scaffold protein with ankyrin repeats 1)
- BPI (bactericidal permeability increasing protein)
- C1QTNF3 (C1q and TNF related 3)
- C5AR2 (complement C5a receptor 2)
- CARD9 (caspase recruitment domain family member 9)
- CD36 (CD36 molecule (CD36 blood group))
- CEBPB (CCAAT enhancer binding protein beta)
- CSK (C-terminal Src kinase)
- EREG (epiregulin)
- F2R (coagulation factor II thrombin receptor)
- F2RL1 (F2R like trypsin receptor 1)
- FCER1G (Fc epsilon receptor Ig)
- FOXJ1 (forkhead box J1)
- FOXP3 (forkhead box P3)
- GAS6 (growth arrest specific 6)
- GBA1 (glucosylceramidase beta 1)
- GHRL (ghrelin and obestatin prepropeptide)
- GHSR (growth hormone secretagogue receptor)
- HSPD1 (heat shock protein family D (Hsp60) member 1)
- HYAL2 (hyaluronidase 2)
- IFNG (interferon gamma)
- IL10 (interleukin 10)
- IL17F (interleukin 17F)
- IL1B (interleukin 1 beta)
- IL33 (interleukin 33)
- IL36A (interleukin 36 alpha)
- IL36B (interleukin 36 beta)
- IL36G (interleukin 36 gamma)
- IL36R (interleukin 36 receptor)
- IL36RN (interleukin 36 receptor antagonist)
- IL6 (interleukin 6)
- IL6R (interleukin 6 receptor)
- IRAK3 (interleukin 1 receptor associated kinase 3)
- ISL1 (ISL LIM homeobox 1)
- KLF2 (KLF transcription factor 2)
- LBP (lipopolysaccharide binding protein)
- MAPK13 (mitogen-activated protein kinase 13)
- MAPKAPK2 (MAPK activated protein kinase 2)
- MYD88 (MYD88 innate immune signal transduction adaptor)
- NCKAP1L (NCK associated protein 1 like)
- NLRC3 (NLR family CARD domain containing 3)
- NLRP10 (NLR family pyrin domain containing 10)
- NLRP12 (NLR family pyrin domain containing 12)
- NLRX1 (NLR family member X1)
- NOD1 (nucleotide binding oligomerization domain containing 1)
- NOD2 (nucleotide binding oligomerization domain containing 2)
- ORM1 (orosomucoid 1)
- P2RX7 (purinergic receptor P2X 7)
- PAEP (progestagen associated endometrial protein)
- PRG4 (proteoglycan 4)
- PYCARD (PYD and CARD domain containing)
- RAB7B (RAB7B, member RAS oncogene family)
- RABGEF1 (RAB guanine nucleotide exchange factor 1)
- RIGI (RNA sensor RIG-I)
- RIPK2 (receptor interacting serine/threonine kinase 2)
- SELENOS (selenoprotein S)
- SPON2 (spondin 2)
- TBC1D23 (TBC1 domain family member 23)
- TICAM1 (TIR domain containing adaptor molecule 1)
- TIRAP (TIR domain containing adaptor protein)
- TLR1 (toll like receptor 1)
- TLR2 (toll like receptor 2)
- TLR3 (toll like receptor 3)
- TLR4 (toll like receptor 4)
- TLR6 (toll like receptor 6)
- TLR7 (toll like receptor 7)
- TLR9 (toll like receptor 9)
- TNF (tumor necrosis factor)
- TNFAIP3 (TNF alpha induced protein 3)
- TNFRSF1A (TNF receptor superfamily member 1A)
- TNFSF4 (TNF superfamily member 4)
- TNFSF9 (TNF superfamily member 9)
- TRAF6 (TNF receptor associated factor 6)
- TUT4 (terminal uridylyl transferase 4)
- TWIST1 (twist family bHLH transcription factor 1)
- UCN (urocortin)
- WNT5A (Wnt family member 5A)
- XBP1 (X-box binding protein 1)
- ZC3H12A (zinc finger CCCH-type containing 12A)
